# neuromast support cell

Organism: Danio rerio
Source: ZFIN single-gene phenotypes, by affected structure or process
Aspect: zebrafish anatomy

Neuromast support cell is a non-sensory cell of the neuromast that extend between the sensory hair cells from the basement membrane to the apical surface; neuromast support cells are surrounded by neuromast mantle cells.

Genes whose perturbation gives this phenotype (8):
- dusp14 (dual specificity phosphatase 14): (cell population proliferation decreased occurrence) AB + MO1-dusp14 ZDB-PUB-220412-8; (decreased amount) AB + MO1-dusp14 ZDB-PUB-220412-8
- ifnlr1 (interferon lambda receptor 1): (decreased amount) s356tTg + MO3-ifnlr1 ZDB-PUB-180223-33
- lrp5 (low density lipoprotein receptor-related protein 5): (decreased amount) s356tTg + MO5-lrp5 + MO6-lrp5 ZDB-PUB-170706-7
- ptpn11a (protein tyrosine phosphatase non-receptor type 11a): (decreased amount) s356tTg + MO4-ptpn11a ZDB-PUB-200802-4
- thoc1 (THO complex 1): (apoptotic) s356tTg + CRISPR1-thoc1 ZDB-PUB-200811-9
- tmie (transmembrane inner ear): (lysosome increased amount) tmie<ru1000/ru1000> ZDB-PUB-091204-26
- top2b (DNA topoisomerase II beta): (decreased amount) s356tTg + MO3-top2b ZDB-PUB-190615-9; (decreased amount) s356tTg + MO2-top2b ZDB-PUB-190615-9
- trrap (transformation/transcription domain-associated protein): (decreased amount) trrap<zf3166/+>; s356tTg ZDB-PUB-190625-8

Identifier: ZFA:0009363
Synonyms: neuromast support cells
Parent terms: is a anatomical entity; is a cell; part of neuromast
